Organism: Homo sapiens
Source: CellMarker 2.0
Tissue: Submandibular gland
Condition: normal

Marker genes (1):
- CD34 (CD34 molecule): experiment (PMID 21998334)

Cell type: Submandibular gland stem cell, Submandibular gland
Cell Ontology: CL:0000034
Papers: A novel aldehyde dehydrogenase-3 activator leads to adult salivary stem cell enrichment in vivo. Clinical cancer research : an official journal of the American Association for Cancer Research 2011 (PMID 21998334)
